GO term: extracellular matrix (part 2 of 2)
Species: Homo sapiens
Database: Gene Ontology annotations
Description: A structure lying external to one or more cells, which provides structural support, biochemical or biomechanical cues for cells or tissues.
Identifier: GO:0031012
Synonyms: proteinaceous extracellular matrix
Parent terms: is a external encapsulating structure
Child terms with annotated genes: basement membrane (156); interstitial matrix (235); network-forming collagen trimer (9); specialized extracellular matrix (21); basement membrane/interstitial matrix interface (6)
Aspect: cellular component
Evidence codes: EXP inferred from experiment; HDA high-throughput direct assay; IBA biological aspect of ancestor; IC inferred by curator; IDA direct assay; IEA electronic annotation; IMP mutant phenotype; ISS sequence or structural similarity; NAS non-traceable author statement; TAS traceable author statement

Genes annotated directly, continued:
- LAMA2: located in, HDA (part of colon) PMID:25037231; HDA (part of saphenous vein) PMID:27068509; HDA (part of atrium auricular region; part of myocardium of atrium) PMID:27559042; HDA (part of omentum) PMID:28675934
- LAMA3: located in, HDA (part of saphenous vein) PMID:27068509; IEA
- LAMA4: colocalizes with, ISS PMID:22261194 | located in, HDA (part of colon) PMID:25037231; HDA (part of liver) PMID:25037231; HDA (part of saphenous vein) PMID:27068509; HDA (part of atrium auricular region; part of myocardium of atrium) PMID:27559042; 1 more
- LAMA5: colocalizes with, HDA (part of ascending aorta) PMID:20551380 | located in, HDA (part of fibroblast; part of embryonic stem cell) PMID:23658023; HDA (part of colon) PMID:25037231; HDA (part of liver) PMID:25037231; HDA (part of saphenous vein) PMID:27068509; 3 more
- LAMB1: colocalizes with, ISS (part of heart left ventricle) PMID:22261194 | is active in, ISS | located in, HDA (part of fibroblast; part of embryonic stem cell) PMID:23658023; HDA (part of colon) PMID:25037231; HDA (part of liver) PMID:25037231; HDA (part of saphenous vein) PMID:27068509; 3 more
- LAMB2: colocalizes with, HDA (part of ascending aorta) PMID:20551380; ISS (part of heart left ventricle) PMID:22261194 | located in, HDA (part of colon) PMID:25037231; HDA (part of liver) PMID:25037231; HDA (part of saphenous vein) PMID:27068509; HDA (part of atrium auricular region; part of myocardium of atrium) PMID:27559042; 1 more
- LAMB3: located in, HDA (part of colon) PMID:25037231
- LAMC1 (laminin subunit gamma 1): colocalizes with, HDA (part of ascending aorta) PMID:20551380; ISS (part of heart left ventricle) PMID:22261194 | is active in, ISS | located in, HDA (part of fibroblast; part of embryonic stem cell) PMID:23658023; HDA (part of colon) PMID:25037231; HDA (part of liver) PMID:25037231; HDA (part of saphenous vein) PMID:27068509; 3 more
- LAMC2: located in, HDA (part of colon) PMID:25037231; HDA (part of omentum) PMID:28675934
- LAMC3: located in, TAS PMID:10225960
- LEFTY2: located in, HDA (part of embryonic stem cell) PMID:23658023
- LGALS1: colocalizes with, HDA (part of ascending aorta) PMID:20551380; HDA (part of mesenchymal stem cell of the bone marrow; part of mesenchymal stem cell of adipose tissue; part of fibroblast of dermis) PMID:28327460; ISS (part of heart left ventricle) PMID:22261194 | located in, HDA (part of vein endothelial cell) PMID:23979707; HDA (part of colon) PMID:25037231; HDA (part of liver) PMID:25037231; HDA (part of atrium auricular region; part of myocardium of atrium) PMID:27559042; 1 more
- LGALS3 (galectin 3): colocalizes with, HDA (part of ascending aorta) PMID:20551380; HDA (part of mesenchymal stem cell of the bone marrow) PMID:28327460 | is active in, IBA | located in, HDA (part of colon) PMID:25037231; HDA (part of atrium auricular region; part of myocardium of atrium) PMID:27559042; HDA (part of omentum) PMID:28675934
- LGALS3BP: colocalizes with, HDA (part of ascending aorta) PMID:20551380 | located in, HDA (part of atrium auricular region; part of myocardium of atrium) PMID:27559042
- LGALS4: located in, HDA (part of colon) PMID:25037231; HDA (part of liver) PMID:25037231
- LGALS9: located in, HDA (part of colon) PMID:25037231
- LMAN1: located in, HDA (part of colon) PMID:25037231; HDA (part of omentum) PMID:28675934
- LMAN1L (lectin, mannose binding 1 like): located in, HDA (part of omentum) PMID:28675934
- LOXL1: colocalizes with, HDA (part of ascending aorta) PMID:20551380; HDA (part of mesenchymal stem cell of the bone marrow) PMID:28327460 | is active in, IBA | located in, HDA (part of saphenous vein) PMID:27068509; HDA (part of omentum) PMID:28675934; IEA
- LOXL2: colocalizes with, HDA (part of mesenchymal stem cell of the bone marrow; part of mesenchymal stem cell of adipose tissue) PMID:28327460 | is active in, IBA | located in, HDA (part of vein endothelial cell) PMID:23979707
- LTBP1: colocalizes with, HDA (part of ascending aorta) PMID:20551380 | is active in, IBA | located in, IDA (part of fibroblast of lung) PMID:16157329; HDA (part of vein endothelial cell) PMID:23979707; HDA (part of colon) PMID:25037231; HDA (part of liver) PMID:25037231; 5 more
- LTBP2: colocalizes with, HDA (part of ascending aorta) PMID:20551380 | is active in, IBA | located in, HDA (part of atrium auricular region; part of myocardium of atrium) PMID:27559042; HDA (part of mesenchymal stem cell of the bone marrow; part of mesenchymal stem cell of adipose tissue) PMID:28327460; TAS PMID:7798248
- LTBP3: is active in, IBA | located in, IDA (part of fibroblast of lung) PMID:16157329
- LTBP4: colocalizes with, HDA (part of ascending aorta) PMID:20551380 | is active in, IBA | located in, IDA (part of fibroblast of lung) PMID:16157329; HDA (part of colon) PMID:25037231; HDA (part of atrium auricular region; part of myocardium of atrium) PMID:27559042; HDA (part of omentum) PMID:28675934; 1 more
- LUM: colocalizes with, HDA (part of ascending aorta) PMID:20551380; ISS (part of heart left ventricle) PMID:22261194 | located in, HDA (part of colon) PMID:25037231; HDA (part of liver) PMID:25037231; HDA (part of atrium auricular region; part of myocardium of atrium) PMID:27559042; HDA (part of omentum; part of mammary gland) PMID:28675934; 2 more
- MATN1: is active in, IBA | located in, NAS PMID:10660556; NAS PMID:1600245; TAS PMID:2246248; IEA
- MATN2: colocalizes with, HDA (part of ascending aorta) PMID:20551380; ISS (part of heart left ventricle) PMID:22261194 | is active in, IBA | located in, NAS PMID:11124542; HDA (part of vein endothelial cell) PMID:23979707; HDA (part of colon) PMID:25037231; HDA (part of saphenous vein) PMID:27068509; 1 more
- MATN3: is active in, IBA | located in, NAS PMID:10660556; TAS PMID:9350998; IEA
- MDK (midkine): colocalizes with, HDA (part of fibroblast of dermis) PMID:28327460
- MEPE: is active in, IBA | located in, TAS PMID:10945470
- MFAP2: located in, HDA (part of colon) PMID:25037231; HDA (part of mesenchymal stem cell of the bone marrow; part of mesenchymal stem cell of adipose tissue; part of fibroblast of dermis) PMID:28327460; HDA (part of omentum) PMID:28675934; IEA
- MFAP4: colocalizes with, HDA (part of ascending aorta) PMID:20551380 | is active in, IBA | located in, HDA (part of colon) PMID:25037231; HDA (part of liver) PMID:25037231; IDA PMID:26601954; HDA (part of omentum; part of mammary gland) PMID:28675934; 1 more
- MFAP5: located in, HDA (part of colon) PMID:25037231; HDA (part of saphenous vein) PMID:27068509; HDA (part of mesenchymal stem cell of the bone marrow) PMID:28327460; HDA (part of omentum) PMID:28675934; 1 more
- MFGE8: colocalizes with, HDA (part of ascending aorta) PMID:20551380 | located in, HDA (part of saphenous vein) PMID:27068509; HDA (part of atrium auricular region; part of myocardium of atrium) PMID:27559042; HDA (part of mesenchymal stem cell of the bone marrow) PMID:28327460
- MGP: colocalizes with, HDA (part of ascending aorta) PMID:20551380 | is active in, IBA | located in, HDA (part of vein endothelial cell) PMID:23979707; HDA (part of saphenous vein) PMID:27068509; HDA (part of atrium auricular region; part of myocardium of atrium) PMID:27559042; TAS PMID:9916809; 1 more
- MMP10: located in, TAS PMID:2844164; IEA
- MMP11: located in, TAS PMID:1701851; IDA PMID:18622425; IEA
- MMP19: located in, NAS PMID:10809722; IEA
- MMP2: colocalizes with, HDA (part of mesenchymal stem cell of the bone marrow) PMID:28327460 | is active in, IDA PMID:9171346 | located in, HDA (part of vein endothelial cell) PMID:23979707; IEA
- MMP23B: located in, HDA (part of bone marrow) PMID:28344315; NAS PMID:9740677; IEA
- MMP25: located in, NAS PMID:10628838; IEA
- MMP26 (matrix metallopeptidase 26): located in, NAS PMID:10801841; IEA
- MMP28: located in, NAS PMID:11121398; HDA (part of saphenous vein) PMID:27068509; IEA
- MMP8: located in, HDA (part of bone marrow) PMID:28344315; IEA
- MMP9 (matrix metallopeptidase 9): is active in, IDA PMID:9171346 | located in, HDA (part of bone marrow) PMID:28344315; IEA
- MMRN1: is active in, IBA | located in, HDA (part of vein endothelial cell) PMID:23979707; HDA (part of omentum) PMID:28675934; IDA PMID:9454761
- MMRN2: is active in, TAS PMID:25745997; IBA | located in, HDA (part of vein endothelial cell) PMID:23979707; IDA PMID:23979707; HDA (part of omentum) PMID:28675934
- MST1: located in, HDA (part of liver) PMID:25037231
- MUC17: located in, HDA (part of bone marrow) PMID:28344315
- MUC2: located in, HDA (part of colon) PMID:25037231
- MUC4: located in, NAS PMID:10920259
- MXRA5: located in, HDA (part of mesenchymal stem cell of the bone marrow; part of mesenchymal stem cell of adipose tissue; part of fibroblast of dermis) PMID:28327460; HDA (part of bone marrow) PMID:28344315
- NCAM1: located in, HDA (part of atrium auricular region; part of myocardium of atrium) PMID:27559042
- NDNF: located in, ISS; IEA
- NID1: colocalizes with, HDA (part of ascending aorta) PMID:20551380; ISS (part of heart left ventricle) PMID:22261194 | located in, HDA (part of fibroblast; part of embryonic stem cell) PMID:23658023; HDA (part of colon) PMID:25037231; HDA (part of liver) PMID:25037231; HDA (part of saphenous vein) PMID:27068509; 3 more
- NID2: colocalizes with, HDA (part of ascending aorta) PMID:20551380 | located in, HDA (part of embryonic stem cell) PMID:23658023; HDA (part of saphenous vein) PMID:27068509; HDA (part of atrium auricular region; part of myocardium of atrium) PMID:27559042; HDA (part of mesenchymal stem cell of the bone marrow; part of mesenchymal stem cell of adipose tissue; part of fibroblast of dermis) PMID:28327460; 2 more
- NPNT: located in, HDA (part of colon) PMID:25037231; HDA (part of liver) PMID:25037231; HDA (part of omentum) PMID:28675934; ISS
- OGN: colocalizes with, HDA (part of ascending aorta) PMID:20551380 | is active in, IBA | located in, HDA (part of colon) PMID:25037231; HDA (part of atrium auricular region; part of myocardium of atrium) PMID:27559042; HDA (part of omentum; part of mammary gland) PMID:28675934
- OPTC: is active in, IBA | located in, TAS PMID:10636917; IDA PMID:18164633; IEA
- P3H1: colocalizes with, HDA (part of mesenchymal stem cell of the bone marrow) PMID:28327460
- PCOLCE: colocalizes with, HDA (part of ascending aorta) PMID:20551380
- PCSK6: is active in, IBA | located in, IDA PMID:12535616
- PDGFB (platelet derived growth factor subunit B): located in, HDA (part of vein endothelial cell) PMID:23979707
- PF4: located in, HDA (part of bone marrow) PMID:28344315
- PI3: located in, TAS PMID:8476637
- PLG: located in, HDA (part of liver) PMID:25037231; HDA (part of omentum) PMID:28675934
- PODN (podocan): located in, HDA (part of saphenous vein) PMID:27068509
- PODNL1: is active in, HDA PMID:26998606; HDA PMID:27068509; HDA PMID:32055794 | located in, HDA PMID:33266304
- POSTN (periostin): colocalizes with, HDA (part of ascending aorta) PMID:20551380 | is active in, IBA | located in, IDA PMID:18450759; HDA (part of colon) PMID:25037231; HDA (part of liver) PMID:25037231; HDA (part of saphenous vein) PMID:27068509; 5 more
- PRELP: colocalizes with, HDA (part of ascending aorta) PMID:20551380; ISS (part of heart left ventricle) PMID:22261194 | located in, HDA (part of colon) PMID:25037231; HDA (part of liver) PMID:25037231; HDA (part of atrium auricular region; part of myocardium of atrium) PMID:27559042; HDA (part of omentum; part of mammary gland) PMID:28675934; 1 more
- PRG2: located in, HDA (part of colon) PMID:25037231; HDA (part of liver) PMID:25037231; HDA (part of bone marrow) PMID:28344315
- PRG3: located in, HDA (part of colon) PMID:25037231; HDA (part of liver) PMID:25037231; HDA (part of bone marrow) PMID:28344315
- PRG4: is active in, IBA | located in, HDA (part of liver) PMID:25037231; HDA (part of atrium auricular region; part of myocardium of atrium) PMID:27559042
- PRSS1: located in, HDA (part of omentum; part of mammary gland) PMID:28675934
- PRSS2: located in, TAS PMID:12731883
- PRTN3: colocalizes with, HDA (part of ascending aorta) PMID:20551380
- PXDN: located in, IDA PMID:19590037; HDA (part of vein endothelial cell) PMID:23979707; IDA PMID:26178375; HDA (part of mesenchymal stem cell of the bone marrow; part of fibroblast of dermis) PMID:28327460; 1 more
- PZP: colocalizes with, HDA (part of mesenchymal stem cell of the bone marrow) PMID:28327460
- RARRES2: is active in, IBA | located in, IDA PMID:19443732
- S100A10: located in, HDA (part of omentum) PMID:28675934
- S100A4 (S100 calcium binding protein A4): located in, HDA (part of colon) PMID:25037231
- S100A6: located in, HDA (part of colon) PMID:25037231; HDA (part of omentum) PMID:28675934
- S100A7: located in, HDA (part of saphenous vein) PMID:27068509
- S100A8 (S100 calcium binding protein A8): located in, HDA (part of liver) PMID:25037231; HDA (part of bone marrow) PMID:28344315; HDA (part of omentum) PMID:28675934
- S100A9: located in, HDA (part of vein endothelial cell) PMID:23979707; HDA (part of colon) PMID:25037231; HDA (part of liver) PMID:25037231; HDA (part of bone marrow) PMID:28344315; 1 more
- SBSPON: colocalizes with, HDA (part of ascending aorta) PMID:20551380 | located in, HDA (part of colon) PMID:25037231; HDA (part of saphenous vein) PMID:27068509; HDA (part of atrium auricular region; part of myocardium of atrium) PMID:27559042
- SDC2: located in, HDA (part of saphenous vein) PMID:27068509
- SDC3 (syndecan 3): located in, HDA (part of saphenous vein) PMID:27068509
- SEMA3B: located in, HDA (part of colon) PMID:25037231
- SEMA7A: colocalizes with, HDA (part of mesenchymal stem cell of the bone marrow; part of mesenchymal stem cell of adipose tissue) PMID:28327460
- SERPINA1 (serpin family A member 1): located in, HDA (part of colon) PMID:25037231; HDA (part of liver) PMID:25037231; HDA (part of bone marrow) PMID:28344315; HDA (part of omentum; part of mammary gland) PMID:28675934
- SERPINA3: located in, HDA (part of bone marrow) PMID:28344315; HDA (part of omentum; part of mammary gland) PMID:28675934
- SERPINA5: colocalizes with, HDA (part of mesenchymal stem cell of adipose tissue) PMID:28327460
- SERPINB1: located in, HDA (part of atrium auricular region; part of myocardium of atrium) PMID:27559042; HDA (part of bone marrow) PMID:28344315
- SERPINB12: located in, HDA (part of liver) PMID:25037231
- SERPINB6: located in, HDA (part of bone marrow) PMID:28344315; HDA (part of omentum) PMID:28675934
- SERPINB8: located in, HDA (part of bone marrow) PMID:28344315
- SERPINB9: located in, HDA (part of bone marrow) PMID:28344315
- SERPINC1 (serpin family C member 1): located in, HDA (part of liver) PMID:25037231; HDA (part of omentum; part of mammary gland) PMID:28675934
- SERPINE1: colocalizes with, HDA (part of mesenchymal stem cell of adipose tissue) PMID:28327460 | located in, IDA PMID:1632457; NAS PMID:1698787; HDA (part of vein endothelial cell) PMID:23979707
- SERPINE2: colocalizes with, HDA (part of fibroblast of dermis) PMID:28327460 | located in, IDA PMID:3279057
- SERPINF1: colocalizes with, HDA (part of ascending aorta) PMID:20551380 | located in, HDA (part of omentum) PMID:28675934
- SERPINF2: located in, HDA (part of omentum) PMID:28675934
- SERPING1: located in, HDA (part of liver) PMID:25037231; HDA (part of omentum) PMID:28675934
- SERPINH1: colocalizes with, HDA (part of mesenchymal stem cell of the bone marrow; part of mesenchymal stem cell of adipose tissue; part of fibroblast of dermis) PMID:28327460 | located in, HDA (part of colon) PMID:25037231; HDA (part of omentum; part of mammary gland) PMID:28675934
- SFRP1 (secreted frizzled related protein 1): colocalizes with, HDA (part of ascending aorta) PMID:20551380 | located in, IDA PMID:10347172; HDA (part of atrium auricular region; part of myocardium of atrium) PMID:27559042; IDA PMID:9192640
- SFRP2: located in, ISS
- SHH: located in, HDA (part of bone marrow) PMID:28344315; IEA
- SLPI: colocalizes with, HDA (part of ascending aorta) PMID:20551380 | located in, HDA (part of omentum) PMID:28675934
- SNED1: located in, IDA PMID:33724335; IEA
- SPARC: is active in, IBA | located in, HDA (part of mesenchymal stem cell of adipose tissue) PMID:28327460; IEA
- SPOCK1 (SPARC (osteonectin), cwcv and kazal like domains proteoglycan 1): is active in, HDA PMID:27068509; HDA PMID:32055794; IBA | located in, HDA PMID:33266304
- SPOCK2: is active in, IBA | located in, NAS PMID:10386950
- SPOCK3: is active in, HDA PMID:32055794; IBA | located in, IDA PMID:11751414; HDA PMID:33266304
- SPON1: colocalizes with, HDA (part of ascending aorta) PMID:20551380 | is active in, IBA
- SRGN: located in, HDA PMID:33266304
- SRPX: located in, HDA (part of colon) PMID:25037231; HDA (part of liver) PMID:25037231
- SRPX2: located in, HDA (part of colon) PMID:25037231
- SULF1: colocalizes with, HDA (part of mesenchymal stem cell of adipose tissue) PMID:28327460
- TFPI2: located in, TAS PMID:8914837
- TGFB1: located in, HDA (part of vein endothelial cell) PMID:23979707; IDA PMID:23979707; ISS; IEA
- TGFB1I1: located in, HDA (part of ascending aorta) PMID:20551380
- TGFB2: located in, IDA PMID:18049952
- TGFB3: located in, IDA PMID:18049952
- TGFBI: colocalizes with, HDA (part of ascending aorta) PMID:20551380; ISS PMID:22261194 | is active in, IBA | located in, HDA (part of vein endothelial cell) PMID:23979707; HDA (part of colon) PMID:25037231; HDA (part of liver) PMID:25037231; HDA (part of atrium auricular region; part of myocardium of atrium) PMID:27559042; 3 more
- TGM2: colocalizes with, HDA (part of mesenchymal stem cell of the bone marrow; part of mesenchymal stem cell of adipose tissue; part of fibroblast of dermis) PMID:28327460 | located in, IDA PMID:12506096; HDA (part of vein endothelial cell) PMID:23979707; HDA (part of colon) PMID:25037231; HDA (part of liver) PMID:25037231; 2 more
- TGM4: is active in, IBA | located in, IDA PMID:20596668
- THBS1: colocalizes with, HDA (part of ascending aorta) PMID:20551380; ISS (part of heart left ventricle) PMID:22261194 | is active in, IBA | located in, IDA PMID:18285447; HDA (part of fibroblast; part of embryonic stem cell) PMID:23658023; HDA (part of vein endothelial cell) PMID:23979707; HDA (part of mesenchymal stem cell of the bone marrow; part of mesenchymal stem cell of adipose tissue; part of fibroblast of dermis) PMID:28327460; 3 more
- THBS2: is active in, IBA | located in, HDA (part of mesenchymal stem cell of the bone marrow; part of mesenchymal stem cell of adipose tissue) PMID:28327460; HDA (part of mammary gland) PMID:28675934; IEA
- THBS3: is active in, IBA | located in, HDA (part of mesenchymal stem cell of adipose tissue) PMID:28327460
- THSD4: is active in, IBA | located in, HDA (part of vein endothelial cell) PMID:23979707; HDA (part of colon) PMID:25037231; HDA (part of liver) PMID:25037231; IEA
- TIMP2: is active in, IBA | located in, HDA (part of vein endothelial cell) PMID:23979707
- TIMP3: colocalizes with, HDA (part of ascending aorta) PMID:20551380 | is active in, IBA | located in, HDA (part of colon) PMID:25037231; HDA (part of liver) PMID:25037231; HDA (part of saphenous vein) PMID:27068509; HDA (part of atrium auricular region; part of myocardium of atrium) PMID:27559042; 1 more
- TINAGL1 (tubulointerstitial nephritis antigen like 1): colocalizes with, HDA (part of ascending aorta) PMID:20551380 | located in, HDA (part of vein endothelial cell) PMID:23979707; HDA (part of colon) PMID:25037231; HDA (part of liver) PMID:25037231; HDA (part of saphenous vein) PMID:27068509; 2 more
- TNC: colocalizes with, HDA (part of ascending aorta) PMID:20551380; ISS (part of heart left ventricle) PMID:22261194 | located in, HDA (part of fibroblast; part of embryonic stem cell) PMID:23658023; IDA PMID:23658023; HDA (part of colon) PMID:25037231; HDA (part of liver) PMID:25037231; 4 more
- TNN: is active in, IBA | located in, IDA PMID:19884327; IEA
- TNXB: colocalizes with, HDA (part of ascending aorta) PMID:20551380 | is active in, IBA | located in, HDA (part of colon) PMID:25037231; HDA (part of liver) PMID:25037231; NAS PMID:25793578; HDA (part of atrium auricular region; part of myocardium of atrium) PMID:27559042; 4 more
- TPSAB1: colocalizes with, HDA (part of ascending aorta) PMID:20551380
- TPSB2: located in, HDA (part of atrium auricular region; part of myocardium of atrium) PMID:27559042
- TSPAN9: located in, IDA PMID:28032533
- VCAN: colocalizes with, HDA (part of ascending aorta) PMID:20551380; ISS (part of heart left ventricle) PMID:22261194 | located in, HDA (part of fibroblast; part of embryonic stem cell) PMID:23658023; HDA (part of colon) PMID:25037231; TAS PMID:2583089; HDA (part of atrium auricular region; part of myocardium of atrium) PMID:27559042; 2 more
- VEGFA (vascular endothelial growth factor A): located in, NAS PMID:14570917
- VTN (vitronectin): colocalizes with, HDA (part of ascending aorta) PMID:20551380; ISS (part of heart left ventricle) PMID:22261194 | is active in, IDA PMID:28849762; IBA | located in, IDA PMID:1632457; NAS PMID:1698787; HDA (part of colon) PMID:25037231; HDA (part of liver) PMID:25037231; 4 more
- VWA1: is active in, IBA | located in, HDA (part of colon) PMID:25037231; HDA (part of liver) PMID:25037231; HDA (part of saphenous vein) PMID:27068509; HDA (part of mesenchymal stem cell of the bone marrow) PMID:28327460; 1 more
- VWF: is active in, IBA | located in, HDA (part of vein endothelial cell) PMID:23979707; HDA (part of colon) PMID:25037231; HDA (part of omentum) PMID:28675934; IDA PMID:6754744
- WNT2: located in, IDA PMID:15507471
- WNT2B (Wnt family member 2B): located in, HDA (part of colon) PMID:25037231
- WNT5A: colocalizes with, HDA (part of fibroblast of dermis) PMID:28327460 | located in, IEA
- WNT5B: colocalizes with, HDA (part of fibroblast of dermis) PMID:28327460 | located in, IEA
- WNT8A: located in, ISS
- ZP2: located in, ISS; IEA
- ZP3: located in, IDA PMID:19246320; HDA (part of bone marrow) PMID:28344315

Genes annotated directly: is active in, IBA | located in, ISS; IEA (4):
THBS4 SSC5D OTOGL DMBT1

Genes annotated directly: is active in, IBA (47):
FCN3, FGL1, ANGPT1, FIBCD1, MUC5AC, TIMP4, LOXL4, PLOD2, PLOD1, ADAMTSL3, ADAMTS12, MATN4, ADAMTS16, ADAMTS18, ANGPTL4, NYX, CRELD2, CHADL, ANGPT2, CCN4, ANGPTL1, OTOG, ADAMTS19, MUC6, CCN3,
MUC5B, ADAMTS6, ENAM, FCN2, CCN5, HPSE, ANGPT4, FREM2, COLEC12, AHSG, BMPER, SSPOP, ANGPTL5, LOXL3, ZAN, ADAMTS14, ANGPTL3, FREM1, ANGPTL7, CCN6, FBN3, FCGBP

Genes annotated directly: located in, IEA (48):
ALPL, BCAN, BMP7, CALR, CCDC80, CRISPLD2, EGFL6, EGFLAM, EYS, FGF1, GLG1, GPC3, GPC5, HSD17B12, HSP90AA1, IHH, KAZALD1, MMP1, MMP12, MMP13, MMP14, MMP15, MMP16, MMP17, MMP20,
MMP21, MMP24, MMP27, MMP3, MMP7, OLFML2A, OLFML2B, OMD, PTX3, RELL2, SERAC1, SMOC2, TECTB, TFIP11, TNFRSF11B, VIT, VWC2, WNT11, WNT3, WNT4, WNT6, WNT7A, ZP1

Genes annotated directly: is active in, IBA | located in, IEA (21):
- ADAMTS2 (ADAM metallopeptidase with thrombospondin type 1 motif 2)
- OC90 (otoconin 90)
- FBLN7 (fibulin 7)
- SPON2 (spondin 2)
- TECTA (tectorin alpha)
- UCMA (upper zone of growth plate and cartilage matrix associated)
- GPC6 (glypican 6)
- TNR (tenascin R)
- TIMP1 (TIMP metallopeptidase inhibitor 1)
- PLOD3 (procollagen-lysine,2-oxoglutarate 5-dioxygenase 3)
- EMID1 (EMI domain containing 1)
- PHOSPHO1 (phosphoethanolamine/phosphocholine phosphatase 1)
- ADAMTS7 (ADAM metallopeptidase with thrombospondin type 1 motif 7)
- RELN (reelin)
- SPARCL1 (SPARC like 1)
- ADAMTS15 (ADAM metallopeptidase with thrombospondin type 1 motif 15)
- ADAMTSL2 (ADAMTS like 2)
- GPC2 (glypican 2)
- GFOD2 (Gfo/Idh/MocA-like oxidoreductase domain containing 2)
- GPC4 (glypican 4)
- LOX (lysyl oxidase)

Shown not to apply (1):
- PLAT (plasminogen activator, tissue type): located in, IDA PMID:1632457

Complexes and other annotated entities (15):
- Vitronectin-PAI-1 complex: located in, NAS PMID:1698787
- Tenascin-C complex: located in, IDA PMID:23658023
- Matrilin-1 complex: located in, NAS PMID:1600245
- Multimerin-2 complex: located in, IDA PMID:23979707
- 155 kDa platelet multimerin complex: located in, IDA PMID:9454761
- Collagen type X trimer: located in, EXP PMID:17876790
- Tenascin-X complex: located in, NAS PMID:25793578
- Collagen type XI trimer variant 1: located in, NAS PMID:17876790
- Tenascin-W complex: located in, IDA PMID:19884327
- Multimerin-1 complex: located in, IDA PMID:9454761
- Matrilin-1 - Matrilin-3 complex: located in, NAS PMID:10660556
- Platelet glycoprotein Ia* complex: located in, IDA PMID:9454761
- EMILIN1 (elastin microfibril interfacer 1): colocalizes with, HDA (part of ascending aorta) PMID:20551380 | is active in, IBA | located in, NAS PMID:22566882; HDA (part of embryonic stem cell; part of fibroblast) PMID:23658023; HDA (part of vein endothelial cell) PMID:23979707; HDA (part of colon) PMID:25037231; 6 more
- TGF-beta-1 complex: located in, IDA PMID:23979707
- Collagen type XI trimer variant 2: located in, NAS PMID:17876790

Further genes annotated to more specific terms (100):
- ACHE (acetylcholinesterase (Yt blood group))
- ACTA2 (actin alpha 2, smooth muscle)
- AMBN (ameloblastin)
- ANG (angiogenin)
- ANOS1 (anosmin 1)
- ANXA2P2 (annexin A2 pseudogene 2)
- APLP1 (amyloid beta precursor like protein 1)
- BGLAP (bone gamma-carboxyglutamate protein)
- BSPH1 (binder of sperm protein homolog 1)
- CASK (calcium/calmodulin dependent serine protein kinase)
- CD151 (CD151 molecule (Raph blood group))
- CDCP2 (CUB domain containing protein 2)
- CHAD (chondroadherin)
- CILP2 (cartilage intermediate layer protein 2)
- COL22A1 (collagen type XXII alpha 1 chain)
- CRIM1 (cysteine rich transmembrane BMP regulator 1)
- DLG1 (discs large MAGUK scaffold protein 1)
- DST (dystonin)
- EFNA5 (ephrin A5)
- ELSPBP1 (epididymal sperm binding protein 1)
- ENTPD1 (ectonucleoside triphosphate diphosphohydrolase 1)
- ENTPD2 (ectonucleoside triphosphate diphosphohydrolase 2)
- ERBIN (erbb2 interacting protein)
- FNDC1 (fibronectin type III domain containing 1)
- FNDC7 (fibronectin type III domain containing 7)
- FNDC8 (fibronectin type III domain containing 8)
- GAS6 (growth arrest specific 6)
- GLDN (gliomedin)
- HAPLN3 (hyaluronan and proteoglycan link protein 3)
- HAPLN4 (hyaluronan and proteoglycan link protein 4)
- IBSP (integrin binding sialoprotein)
- IGFALS (insulin like growth factor binding protein acid labile subunit)
- IGFBP1 (insulin like growth factor binding protein 1)
- IGFBP2 (insulin like growth factor binding protein 2)
- IGFBP3 (insulin like growth factor binding protein 3)
- IGFBP4 (insulin like growth factor binding protein 4)
- IGFBP5 (insulin like growth factor binding protein 5)
- IGFBP6 (insulin like growth factor binding protein 6)
- IGFBPL1 (insulin like growth factor binding protein like 1)
- IGSF10 (immunoglobulin superfamily member 10)
- ITGA6 (integrin subunit alpha 6)
- KCP (kielin cysteine rich BMP regulator)
- LAD1 (ladinin 1)
- LAMB4 (laminin subunit beta 4)
- LGI1 (leucine rich glioma inactivated 1)
- LGI2 (leucine rich repeat LGI family member 2)
- LGI3 (leucine rich repeat LGI family member 3)
- LGI4 (leucine rich repeat LGI family member 4)
- LRG1 (leucine rich alpha-2-glycoprotein 1)
- MEGF11 (multiple EGF like domains 11)
- MEGF9 (multiple EGF like domains 9)
- MFAP1 (microfibril associated protein 1)
- MFAP3 (microfibril associated protein 3)
- NCAN (neurocan)
- NELL1 (neural EGFL like 1)
- NELL2 (neural EGFL like 2)
- NTN1 (netrin 1)
- NTN3 (netrin 3)
- NTN4 (netrin 4)
- NTN5 (netrin 5)
- NTNG1 (netrin G1)
- NTNG2 (netrin G2)
- OIT3 (oncoprotein induced transcript 3)
- OTOL1 (otolin 1)
- OVGP1 (oviductal glycoprotein 1)
- P3H2 (prolyl 3-hydroxylase 2)
- PAPLN (papilin, proteoglycan like sulfated glycoprotein)
- PCOLCE2 (procollagen C-endopeptidase enhancer 2)
- POMZP3 (POM121 and ZP3 fusion)
- PXDNL (peroxidasin like)
- RBP3 (retinol binding protein 3)
- RSPO1 (R-spondin 1)
- RSPO2 (R-spondin 2)
- RSPO3 (R-spondin 3)
- RSPO4 (R-spondin 4)
- RTBDN (retbindin)
- SLIT1 (slit guidance ligand 1)
- SLIT2 (slit guidance ligand 2)
- SLIT3 (slit guidance ligand 3)
- SMOC1 (SPARC related modular calcium binding 1)
- SPN (sialophorin)
- SPP1 (secreted phosphoprotein 1)
- SVEP1 (sushi, von Willebrand factor type A, EGF and pentraxin domain containing 1)
- TINAG (tubulointerstitial nephritis antigen)
- TNFAIP6 (TNF alpha induced protein 6)
- TNXA (tenascin XA (pseudogene))
- TSKU (tsukushi, small leucine rich proteoglycan)
- TSPEAR (thrombospondin type laminin G domain and EAR repeats)
- USH2A (usherin)
- VWA2 (von Willebrand factor A domain containing 2)
- VWA3A (von Willebrand factor A domain containing 3A)
- VWA3B (von Willebrand factor A domain containing 3B)
- VWA5A (von Willebrand factor A domain containing 5A)
- VWA5B1 (von Willebrand factor A domain containing 5B1)
- VWA5B2 (von Willebrand factor A domain containing 5B2)
- VWA7 (von Willebrand factor A domain containing 7)
- VWCE (von Willebrand factor C and EGF domains)
- VWDE (von Willebrand factor D and EGF domains)
- ZP4 (zona pellucida glycoprotein 4)
- ZPLD1 (zona pellucida like domain containing 1)
